THOP1
Homo sapiens, Harmonizome dataset Pathway Commons Protein-Protein Interactions

thimet oligopeptidase 1.  (NCBI Entrez Gene Database, 7064)

Link: http://www.ncbi.nlm.nih.gov/gene/7064
Set type: interacting protein
Association: protein-protein associations from low-throughput or high-throughput protein-protein interaction data
Measurement: association by data aggregation

Genes (38):
- XYLB (xylulokinase)
- UNG (uracil DNA glycosylase)
- TTC39C (tetratricopeptide repeat domain 39C)
- RBBP7 (RB binding protein 7, chromatin remodeling factor)
- PLS3 (plastin 3)
- HSPE1 (heat shock protein family E (Hsp10) member 1)
- NRF1 (nuclear respiratory factor 1)
- PSMG2 (proteasome assembly chaperone 2)
- IDH1 (isocitrate dehydrogenase (NADP(+)) 1)
- NEDD8 (NEDD8 ubiquitin like modifier)
- SORD (sorbitol dehydrogenase)
- MYG1 (MYG1 exonuclease)
- WDR1 (WD repeat domain 1)
- PALS2 (protein associated with LIN7 2, MAGUK p55 family member)
- PGD (phosphogluconate dehydrogenase)
- UBE2H (ubiquitin conjugating enzyme E2 H)
- TIMM9 (translocase of inner mitochondrial membrane 9)
- MPHOSPH6 (M-phase phosphoprotein 6)
- CALM1 (calmodulin 1)
- PRKACA (protein kinase cAMP-activated catalytic subunit alpha)
- TALDO1 (transaldolase 1)
- AGTR1 (angiotensin II receptor type 1)
- OXCT1 (3-oxoacid CoA-transferase 1)
- VAV2 (vav guanine nucleotide exchange factor 2)
- ADSS2 (adenylosuccinate synthase 2)
- HSPD1 (heat shock protein family D (Hsp60) member 1)
- DCK (deoxycytidine kinase)
- SSU72 (SSU72 homolog, RNA polymerase II CTD phosphatase)
- CHRAC1 (chromatin accessibility complex subunit 1)
- ANXA6 (annexin A6)
- SUMO1 (small ubiquitin like modifier 1)
- PPM1G (protein phosphatase, Mg2+/Mn2+ dependent 1G)
- NME1 (NME/NM23 nucleoside diphosphate kinase 1)
- PTMS (parathymosin)
- UBC (ubiquitin C)
- IKBKE (inhibitor of nuclear factor kappa B kinase subunit epsilon)
- UAP1 (UDP-N-acetylglucosamine pyrophosphorylase 1)
- CBX3 (chromobox 3)
